# salpingitis

Organism: Rattus norvegicus
Source: Alliance of Genome Resources disease annotations
Evidence codes: IEA electronic annotation; IEP expression pattern

A fallopian tube disease that is characterized by inflammation of the fallopian tube.

Associated genes (1):
- Cftr (CF transmembrane conductance regulator): marker, IEP PMID:19012687 | marker via orthology, IEA based on CFTR (Hsa)

Identifier: DOID:5733
Synonyms: salpingitides
Parent terms: is a pelvic inflammatory disease; is a fallopian tube disease
